GO term: spindle assembly involved in female meiosis
Species: Canis lupus familiaris
Database: Gene Ontology annotations
Description: The aggregation, arrangement and bonding together of a set of components to form the spindle during a meiotic cell cycle in females. An example of this is found in Drosophila melanogaster.
Identifier: GO:0007056
Parent terms: is a meiotic spindle assembly; part of female meiotic nuclear division
Child terms with annotated genes: spindle assembly involved in female meiosis I (1)
Aspect: biological process
Evidence codes: IEA electronic annotation

Genes annotated directly (3):
- DCAF13 (DDB1 and CUL4 associated factor 13): involved in, IEA
- DDB1 (damage specific DNA binding protein 1): involved in, IEA
- PTEN (phosphatase and tensin homolog): involved in, IEA

Further genes annotated to more specific terms (1):
NDC80
